Disease: anterior uveitis
Species: Saccharomyces cerevisiae S288C
Database: Alliance of Genome Resources disease annotations
Description: Inflammation of the anterior uvea comprising the iris, angle structures, and the ciliary body. Manifestations of this disorder include ciliary injection, exudation into the anterior chamber, iris changes, and adhesions between the iris and lens (posterior synechiae). Intraocular pressure may be increased or reduced.
Identifier: DOID:1407
Parent terms: is a panuveitis
Child terms with annotated genes: Behcet's disease (10)
Evidence codes: IEA electronic annotation

Associated genes (3):
- YPR1 (trifunctional aldehyde reductase/carbonyl reductase (NADPH)/glucose 1-dehydrogenase (NADP(+)) YPR1): implicated via orthology, IEA based on Akr1b1 (Rno)
- ARA1 (D-arabinose 1-dehydrogenase (NAD(P)(+)) ARA1): implicated via orthology, IEA based on Akr1b1 (Rno)
- GCY1 (glycerol 2-dehydrogenase (NADP(+)) GCY1): implicated via orthology, IEA based on Akr1b1 (Rno)

Further genes annotated to more specific terms (10):
HMX1, PTP1, SMF2, SMF1, ECM14, SOD1, STE6, CTA1, CTT1, SMF3
